GO term: phagophore assembly site
Species: Drosophila melanogaster
Database: Gene Ontology annotations
Description: Punctate structures proximal to the endoplasmic reticulum which are the sites where the Atg machinery assembles upon autophagy induction.
Identifier: GO:0000407
Synonyms: PAS
Parent terms: is a cellular anatomical structure; part of cytoplasm
Child terms with annotated genes: phagophore assembly site membrane (12)
Aspect: cellular component
Evidence codes: IBA biological aspect of ancestor; IDA direct assay; IEA electronic annotation; ISS sequence or structural similarity

Genes annotated directly (6):
- Atg13 (Autophagy-related 13): is active in, IBA | located in, IEA
- Atg17 (Autophagy-related 17): located in, IDA PMID:24419107; IEA
- Atg2 (Autophagy-related 2): is active in, IBA | located in, ISS
- Atg7 (Autophagy-related 7): is active in, IBA | located in, ISS; IEA
- CG7083 (uncharacterized protein): located in, ISS; IEA
- Pi3K59F (Phosphatidylinositol 3-kinase 59F): is active in, IBA | located in, IEA

Genes annotated directly: is active in, IBA (8):
- Atg9 (Autophagy-related 9)
- Atg101 (Autophagy-related 101)
- rudhira (rudhira)
- Atg3 (Autophagy-related 3)
- Atg1 (Autophagy-related 1)
- Aduk (Another Drosophila Unc-51-like kinase)
- Atg10 (Autophagy-related 10)
- Atg6 (Autophagy-related 6)

Further genes annotated to more specific terms (7):
Atg12, Atg18a, Atg5, Atg14, Atg16, Atg18b, CG11975
